# PMC5752532-oncotarget-08-109436-s004.xlsx-Cancer Vs Normal-up-Herpes Simplex Infection

Organism: Homo sapiens
Source: Enrichr library Rummagene signatures
Set type: gene sets mined from supplementary tables of open-access papers
Resource: https://rummagene.com/

Labelled up (17):
CDK2, CHUK, EIF2AK1, EIF2AK2, EIF2S1, FADD, IFIH1, IFNGR1, IRF9, OAS2, OAS3, PPP1CA, PPP1CC, SRSF7, SRSF9, TBK1, TLR2

Study: PMC5752532
